increased interleukin-21 secretion
Mus musculus, Mouse Genome Informatics, Mammalian Phenotype annotations of single-gene genotypes

increase in the production or release of a pleiotropic cytokine that regulates immunoglobulin production, plasma cell and Th17 T cell differentiation, CD8+ T cell expansion, and inhibits antigen presentation by dendritic cells

Identifier: MP:0009057
Synonyms: increased IL-21 secretion; increased IL21 secretion
Parent terms: is a abnormal interleukin-21 secretion

Genes whose perturbation gives this phenotype (1):
- Rnf128 (ring finger protein 128): Rnf128<tm1Cdon>/Rnf128<tm1Cdon> PMID:20493730
